Relations of Homo sapiens NODAL in MSigDB transcription factor motif sets, through Pathway Commons

NODAL has its expression controlled by GTF2A1; GTF2A2; MAZ; TCF3.